fatty acid catabolic process
Danio rerio, Gene Ontology annotations

The chemical reactions and pathways resulting in the breakdown of a fatty acid, any of the aliphatic monocarboxylic acids that can be liberated by hydrolysis from naturally occurring fats and oils. Fatty acids are predominantly straight-chain acids of 4 to 24 carbon atoms, which may be saturated or unsaturated; branched fatty acids and hydroxy fatty acids also occur, and very long chain acids of over 30 carbons are found in waxes.

Identifier: GO:0009062
Synonyms: fatty acid breakdown; fatty acid catabolism; fatty acid degradation
Parent terms: is a fatty acid metabolic process; is a lipid catabolic process; is a monocarboxylic acid catabolic process
Child terms with annotated genes: fatty acid alpha-oxidation (2); fatty acid beta-oxidation (18); long-chain fatty acid catabolic process (1); very long-chain fatty acid catabolic process (2); medium-chain fatty acid catabolic process (3)
Aspect: biological process
Evidence codes: IBA biological aspect of ancestor; IEA electronic annotation

Genes annotated directly (4):
- acot7 (acyl-CoA thioesterase 7): involved in, IBA
- decr2 (2,4-dienoyl CoA reductase 2, peroxisomal): involved in, IEA
- lpin1b (lipin 1b): involved in, IBA
- lpin2 (lipin 2): involved in, IBA

Further genes annotated to more specific terms (23):
- abcd1 (ATP binding cassette subfamily D member 1)
- abcd4 (ATP binding cassette subfamily D member 4)
- abhd2a (abhydrolase domain containing 2, acylglycerol lipase a)
- abhd2b (abhydrolase domain containing 2, acylglycerol lipase b)
- acadm (acyl-CoA dehydrogenase medium chain)
- acat1 (acetyl-CoA acetyltransferase 1)
- acox3 (acyl-CoA oxidase 3, pristanoyl)
- acoxl (acyl-CoA oxidase like)
- adtrp
- auh (AU RNA binding methylglutaconyl-CoA hydratase)
- cpt1aa (carnitine palmitoyltransferase 1Aa (liver))
- cpt1ab (carnitine palmitoyltransferase 1Ab (liver))
- cpt1b (carnitine palmitoyltransferase 1B (muscle))
- cpt2 (carnitine palmitoyltransferase 2)
- decr1 (2,4-dienoyl-CoA reductase 1)
- echdc1 (ethylmalonyl-CoA decarboxylase 1)
- echs1 (enoyl-CoA hydratase, short chain 1)
- eci1 (enoyl-CoA delta isomerase 1)
- ehhadh (enoyl-CoA hydratase and 3-hydroxyacyl CoA dehydrogenase)
- hacl2 (2-hydroxyacyl-CoA lyase 2)
- phyh (phytanoyl-CoA 2-hydroxylase)
- si:ch211-256m1.8 (si:ch211-256m1.8)
- si:dkey-238o13.4 (si:dkey-238o13.4)
